Set: depression related
Species: Homo sapiens
Database: Enrichr library Enrichr Users Contributed Lists 2020
Set type: gene lists contributed by users
Resource: https://maayanlab.cloud/Enrichr

Genes (19):
- RPS2 (ribosomal protein S2)
- HP1BP3 (heterochromatin protein 1 binding protein 3)
- CHCHD7 (coiled-coil-helix-coiled-coil-helix domain containing 7)
- CHD5 (chromodomain helicase DNA binding protein 5)
- UBE2M (ubiquitin conjugating enzyme E2 M)
- IWS1 (interacts with SUPT6H, CTD assembly factor 1)
- ENAH (ENAH actin regulator)
- C2CD5 (C2 calcium dependent domain containing 5)
- PFDN6 (prefoldin subunit 6)
- ASCC1 (activating signal cointegrator 1 complex subunit 1)
- GPAT4 (glycerol-3-phosphate acyltransferase 4)
- SRGAP2 (SLIT-ROBO Rho GTPase activating protein 2)
- ADGRB3 (adhesion G protein-coupled receptor B3)
- SMARCA2 (SWI/SNF related BAF chromatin remodeling complex subunit ATPase 2)
- OLFM1 (olfactomedin 1)
- PTBP1 (polypyrimidine tract binding protein 1)
- RABEP1 (rabaptin, RAB GTPase binding effector protein 1)
- SLMAP (sarcolemma associated protein)
- ZMYND11 (zinc finger MYND-type containing 11)
